VIIAt (part 1 of 3)
Homo sapiens, Harmonizome dataset Allen Brain Atlas Adult Human Brain Tissue Gene Expression Profiles

Set type: tissue
Association: gene-tissue associations by differential expression of gene across tissues
Measurement: gene expression by microarray

High expression (3898):
AFG2B, ZNF586, RBFA, U2SURP, LOC100128239, LYSMD1, PCDHGA11, SYF2, RTL1, LOC731157, CNNM4, ARMC7, RYK, GRK4, ZBTB46, ZSCAN22, SUZ12, THAP7-AS1, MPV17L, HCG27, ZGRF1, SLC33A1, SRGAP2C, RPL22, SNHG12,
RPL35A, COG6, SNHG29, ZSCAN23, TRIM52, ZNF394, SSU72, C5orf46, CDC23, CCDC59, SF3B1, VMA12, SLC2A14, RNF2, HSCB, ATP6V1G2, ZUP1, CCNJ, TFAM, FAM226A, CCDC144NL, THAP1, HAUS5, DSCC1, CSNK1A1,
TMEM25, ZFP2, MAN1B1, PCDHGA2, IL7, TRAF2, SGCA, F2, CARS2, LIG3, IQCC, ST7, SAAL1, ZNF836, INTS8, HDHD5-AS1, ZNF544, MTMR3, SPIN3, ITGB1BP2, ABT1, DDX27, PBOV1, MED6, SNHG7,
LINC00615, HP1BP3, PAXX, COMMD5, SYCP3, URI1, GTF3C2, RNF115, H3-3A, EXO5, LINC01089, SEPTIN7P9, LOC100133920, ZNF546, SYCP2L, RPS7, HS3ST1, S100A7, KCNK10, ZNF140, LINC00900, ZNF205-AS1, GINS1, CPAP, WDCP,
KRTCAP3, ANKRD6, LEO1, TBCK, SNRNP40, ZSCAN25, STX10, DRAP1, MKS1, RPS15, KRT34, KARS1, ZNF792, DDX19B, DRICH1, ATP6V0A2, YTHDF1, RANBP10, ATXN7, WHAMMP3, NOAZFP, DGCR8, FAM241B, FXYD2, SNAI2,
ORC2, RFC4, LOC171391, LETM2, ZNF776, ANKAR, ZNF124, DUSP11, TMED4, CLEC4G, SLC39A1, DDX11, MASP2, CDK8, RAD21, KLF11, RPL13, BANP, RNF122, THSD1, CDKL4, DEDD, MARS2, SPIC, GNPNAT1,
COMMD3, ATP23, SPRY2, ZGLP1, DDX20, ZNF781, MACO1, CATSPERG, ZFAND1, ZNF800, HEATR4, ILF3-DT, SLC25A44, RPL18AP3, SRF, ZNF876P, RPL6, NOC2L, SLC24A5, ZRSR2, MTERF4, GOSR1, P3H4, KLHL28, PRORSD1P,
PYM1, TAS2R31, FANCE, ZNF774, EDEM3, ZNF77, ZNF543, POP1, LYG1, DCAF13P3, ZNF182, RPP21, ZNF655, KANSL2, EPB41L4A-AS1, BCL6, YRDC, ILKAP, NUP35, POLR1E, TRIM65, EXOSC7, ZNF767P, KLHL34, PRDM1,
PLK1, BARHL2, ZCCHC8, USF1, CASP3, GGA2, AOC2, LINC01341, ODF2, GGT6, SSPOP, ZSCAN21, PTCD1, LINC01003, RFXAP, ZP2, ZNF354B, WSCD1, TPM4, SRSF7, DDX39B, RPS21, THUMPD2, PABPN1L, CCDC88B,
SRSF9, SSNA1, GCNT1, MSMP, TCEA2, RBM45, PCDHGA5, PUDP, PTCD3, CCDC183, CROCCP2, RPS4X, ZCWPW1, RUMY4, FDXR, ELF2, KCNRG, ARHGEF10L, ZNF8, POLR1H, NOL12, TUBGCP3, SLC4A5, LEAP2, BTBD7,
ZNF30, UBTD2, MAP2K3, CNBP, PWWP2A, TOB2, ZP3, CLHC1, SRGAP2, ST7L, WDSUB1, LOC283588, RPL17, ZNF154, ZBTB34, DMTF1, SPRY3, FAU, FBXO17, NUP107, POLB, KDM2B, ARHGEF39, MBIP, ARSJ,
CDK13, SEC61A1, ZBTB6, ARNT, MGAT2, TRIM7, CRYGS, PRDX3, UNG, NSFP1, LINC00597, REV3L, TRMT61B, CEP192, WDR33, VPS37D, CENPM, DUSP12, SNX15, PRRT2, SFXN3, KLHL30, PLGLB2, ZNF879, ZNF671,
MEX3A, ELK3, C1orf162, ZCCHC4, ZSCAN16, RBM12, HELQ, RDH13, PDSS1, FAM13A-AS1, PUS7L, KBTBD7, ARFGAP3, MLLT10, TRIR, PIGZ, NFATC3, CTBP2, BRD1, HDAC8, ZNF696, ZNF34, TIGD6, PMS2P10, ZNF491,
ZNF133, ZNF460, SNRPN, SP9, USP45, LIPT1, USP44, RANBP1, ZNF524, IREB2, MTHFD1L, TFAP2E, CYS1, DROSHA, C17orf58, TNRC6C, MAP3K21, BIRC6, TAS2R14, DCUN1D3, SEPHS1P1, DMC1, GFOD2, TRMT6, RPL7A,
ELK4, RAD52, SMC1A, PDC, MRPL45, SNHG8, ANKRD23, LATS1, INTS4P1, PWP1, C15orf61, XPA, CTBP1, POLR2I, UBXN1, FBXL12, MRPL43, VPS37A, SPON2, FKBP3, NRXN2, MED26, SMIM8, UIMC1, CAPN15,
TLE2, FGF17, CNPY4, APRG1, KHDC4, RPL36AL, SMU1, PCGF6, METTL3, LOC100134173, RBM25, ZBTB39, CRIP3, PCDHAC1, TRA2A, DLG1, MAML3, HPX-2, KHDC3L, PHAX, HARS2, RSBN1L, C1orf74, CIDEB, MOB3C,
LINC01011, TOR1B, ZNF669, XRN2, ALAS1, RPS3, SRCAP, SOX4, NEBL, SOCS1, DNAAF10, RRAGD, ZNF451, TSTD3P, YIPF7, RPS11, INTS6L, PDCD2, RPL14, AKT1, NOA1, MTG2, ABHD14A, MKNK2, QRICH2,
ZNF426, RBP5, ZNF32, ODF4, HFM1, COMMD2, TRMT11, PAPOLB, SIRT1, CCL27, MRPL39, FAM117A, NEMF, COG7, PCBP2, ERCC6L2-AS1, QTRT1, ST20, TPRKB, EDF1, FAM76B, RFESD, INO80D, ZNF70, CCDC12,
MAML1, KLLN, FBL, TBC1D9, TGM1, LOC100132705, PLGLB1, FGF14, AGFG2, ZNF267, PCDHGB6, RPL10, LINC00667, KRT19, SNRPD1, HNRNPA1P33, ELMO3, RPS6KL1, ZCCHC3, DHX16, XKR8, MRPS5, CDKN1B, GALNT12, B3GALNT2,
LOC391322, RNF168, TNNC1, SUMO1, SASS6, EXOSC8, PPP1R35, RNF144A, ANKS6, HELLS, MPP3, UNKL, FGFRL1, LSMEM1, TSC22D3, MGC16142, FABP7, LOC401805, SAC3D1, SS18L2, ZNF322, ZNF418, PCDHA5, KLC4, PDCD6,
BAZ1B, ST20-AS1, GCOM1, MCF2L, LOC90834, NFYA, CENATAC, TULP3, PRH1, TBCCD1, CHFR, LINC00115, RBMX, RPS5, ANKRD28, COX19, GALNT5, LSM5, PRCD, RAB23, PCDHA1, DTX2P1-UPK3BP1-PMS2P11, ZNF561, MTNR1A, UBE2C,
DHDDS, ABCD2, RPUSD2, PRR14, ZCCHC9, LOC100129492, METTL27, SCAND2P, TLX3, C2orf68, MED30, PPHLN1, SYT14, HEATR3, TMEM63C, RNF112, GPR174, PIGH, FUT4, EIF3L, POPDC2, TOE1, ZIC5, ARSG, DHX29,
ZNF670, LOC100129616, SFI1, TMSB15B, SSH1, CBLN3, CTAG1B, MTNAP1, FAM156A, PPAN-P2RY11, ATF6B, CSTF2, TAF5, ZNF385D, GNE, SCRN2, SFMBT1, NOXO1, PGBD1, COIL, TPTE, VPS45, C11orf68, FBXL22, ZNF454,
IFITM10, TET3, TSEN2, FOXN3, PSMC1P9, BCL2L15, UTP6, YY2, SNRPE, EXOSC9, HMCES, CAPN7, VCAN, ADAMTS16, CECR2, PLEKHO1, NR6A1, KLF9, ZBTB8A, FBXW10, TIAM1, ULBP2, ZCCHC14, IBTK, NSMAF,
LIN52, EZH2, STPG4, ANKRA2, ZNF397, REX1BD, ZNF175, CTNNBIP1, PLAC8L1, KMT2E, HSD17B1, CFP, DDB2, LOC646870, PPP6R2, DDX39A, MICAL3, SQSTM1, ELP5, LOC441204, ZNF534, ZNF823, UBN2, CYP2R1, MPHOSPH9,
GJC1, XYLB, RPAP2, PABPN1, USP28, FBXW12, L1TD1, STX5, CTDP1, TFB2M, CPSF6, ESPNL, DNMT3B, INTS4P2, FBXO25, GAS1, SMYD3, POLG2, LOC440461, PKD2L2, STAG3L2, HDHD5, EIF4B, RPGR, HSD17B13,
RIOX1, B4GALT1, ATF1, EIF3D, NCOA5, KCTD6, RHPN2P1, LAT, SLC45A1, TGS1, ACBD6, ZXDC, MED1, RPL34, PDK1, DEGS2, WDR53, RRN3P1, HYMAI, TNKS2, TRIT1, LINC01560, MRPS31, RBM4, TRMT1L,
BIRC5, CT45A3, DANCR, ZNF44, TTC13, C2orf42, FANCB, ZNF677, WDR83, PMS2, PPP4R3A, CCDC117, TRIP11, LRRC37BP1, RC3H1, GIT2, ORAI2, SETD2, CMTM7, ZSWIM1, COXFA4L3, GTPBP2, PRUNE1, AFMID, LOC648771,
SRPK1, MYRFL, ARFGEF3, USP3, AVIL, EIF2S2, CTBP2P4, LINC01205, ANKRD18B, ICA1L, P4HA3, RNASEH2A, SF1, ETV2, SEPTIN9, METTL25B, BMS1P20, EXOG, CCZ1, TMEM259, SNHG1, STAT2, MANBA, KLRG1, JAGN1,
PYDC1, ALDH1L2, LOC554206, SUMO4, HIRA, ABCC5, AMIGO1, NME6, ZNF442, PRPF4, SNORD22, PAGR1, LTA4H, ABCD4, LOC100133131, TIA1, INIP, ZNF302, TADA2A, TAS2R46, COG2, GLE1, LY6G5B, PKN2, TYK2,
MAP3K4, PRSS1, LINC01530, RPL13AP20, SLC71A3P, LAS1L, ZFAS1, ANKS3, SELENOO, SHLD1, CNEP1R1, LOC440311, SUGT1P3, SLC35A3, WAC, GPATCH1, ZNF706, MAX, IPO5P1, L3HYPDH, GTF2E2, KLF13, PKIB, LRCH1, ADRM1,
SLC25A43, BIVM, PPP1R15B, DRAM2, MREG, LPCAT3, TTI2, POLR3F, ZNF235, ZFP62, NELFCD, TRIB3, NOP53, NUP98, ATAD5, ZP1, HID1, UHRF2, ATP8B2, PTCH1, CDC42SE1, DNASE1L2, C11orf52, NT5C1A, ZNF770,
SYTL1, TAS2R30, RPP14, RPS3A, LEKR1, ING3, SMDT1, FLCN, RPL13AP6, MED4, LOC649305, ZNF57, BSDC1, NRG4, H2AC25, PPP1R3E, GLIS1, KLHL17, TSLIG3B, ZNF347, MACROD1, PMS1, LOC100287497, ITFG2, AP5B1,
SPATA6L, R3HCC1L, MDGA1, DUSP4, DDX55, MCEE, RPL32P3, PURB, PDZK1, OTX2, CCDC138, PARGP1, TSLIG3C, ZNF778, H2AC8, VIPAS39, FADS6, IL11, LOC151174, WDR70, RALGAPB, GPLD1, SMIM19, ZNF576, KANSL1,
RPL4, WDR20, SAMD14, TLE5, ZNF202, MRM2, LRRC37B, NUP160, FEM1A, RBM8A, PUS3, ZNF382, LIN7C, ADCK5, ZNF236, TMEM81, ERCC5, ST18, SLAIN2, GMEB1, PCDHGB8P, IFNLR1, SPATA7, TNFRSF25, RBM4B,
MRNIP, C1orf35, RPL18, BCL9L, KRT31, PKNOX1, MICU2, DNAH10, RPL10A, TTLL13, ASPSCR1, GPHRB, DPH7, RDH5, GIN1, ING4, HDX, ZDHHC18, TMSB15A, CCDC107, EIF2S3, GLRX, ETV1, SDHAF1, LOC100133299,
ZNF692, NOL11, CHGB, CNOT2, WRNIP1, HNRNPU, UAP1, PCDHGC4, EEF1D, MACROH2A2, SLC44A3, YEATS4, EMC9, ALG6, POLN, AP4B1, UPP1, RAB27A, SMG1, ELOB, THAP7, RPL12, TMPO, MUS81, RPL21,
TMCO6, HPS4, CCS, ARIH2OS, SLC10A5, CEP295, ZNF461, JAML, PDIA2, RBL1, FAM218A, ZNF773, BRME1, KIN, PRPSAP2, TRIM55, P3H3, ALG10B, SNRNP48, CUX1, VPS54, ZNF605, PCDHA9, UBN1, TINF2,
RIOK2, LOC114224, ACVR2B, ERCC4, LRRC75B, CHRNA10, DOK4, OBI1, NT5DC2, EPB41L5, ZNF835, KDM7A, ZNF552, ZBTB35, GNA11, SLC26A1, DCPS, THOC2, ZNF749, DUSP16, FAAP20, CEP95, ZNF408, PLEKHA8, TIAL1,
HFE, TRIM68, NOP14, DENND5B, EBF1, SMG1P7, PIAS3, LYN, P2RX4, ASTE1, TAF4, ZMYM6, ERGIC2, CHAMP1, SUSD6, KAT6A, ELP6, GNPDA2, DPM3, ZNF660, ABCC8, EXOSC2, METTL17, LAMB1, STK10,
CTCF, DDX17, AMT, LOC346329, NPIPB8, LOC100131289, NUP58, RAB28, PDCD2L, RBBP4, LOC283861, PIAS4, CCDC28B, RPAIN, LRIG2, ABHD14B, PYCARD, CARMIL3, PDCD7, DCP1A, RPS8, PGAM2, ANKRD49, HCG4, SLC9A3-OT1,
NAA16, SKI, UBAC2, HES7, MUTYH, ZNF554, MICAL2, TMEM39A, KCNK9, MORC2-AS1, PRPF39, PCDHGB4, LYST, PRSS3P2, BNIPL, MSL2, ZBTB48, BGLAP, DHX32, CERKL, METTL18, POLDIP3, GPR171, TWNK, LOC100287049,
FAM185A, ELMOD3, DTYMK, SLC35F4, ZC3H18, ECHDC2, CATSPER2P1, TAF2, SLC52A2, BRICD5, MROH8, CYB561D1, HNRNPA2B1, COG3, PRR16, PTCHD1, TENT4A, ARIH1, RPS10, ADAM17, ZNF627, OPLAH, UCKL1, SLX4, SYT12,
ELL3, SLC7A5P2, SMARCB1, GCNA, PPA1, METTL24, PHF20, RSF1, MSGN1, ZNF200, ACAP1, PPP3CC, MCM3AP, MED23, KMT5C, MYEF2, SRSF1, ZNF317, RMND1, TBL2, TNFSF9, CHAF1B, HERPUD2, NUP205, NKX2-1,
NUCLEOLIN, DIDO1, EPOR, SPTBN5, RPUSD3, USP27X, KLC3, CLK4, CATSPERE, CATSPERQ, AGO4, MBLAC1, ALKBH3, ZNF599, GAS5, CRTC2, PPP1CC, SENP1, CPT1B, KLHL18, ZFC3H1, RGS11, FGF9, ZBED4, PRXL2C,
STK11, SVEP1, FANCA, ZFAND2B, NAALADL1, SLC9D1, CDC26, TAMM41, DCAF8, TMEM209, UGCG, TXNRD2, IP6K2, CWF19L1, NT5C, TTTY3B, BBC3, PARD6B, NXPH3, NCAPD3, SLC25A41, LOC100289230, ABLIM1, SPMIP10, TMEM177,
GPRIN3, KCTD2, NPRL2, HAUS8, ADAM19, DENND4A, TRAPPC9, SHMT1, RALGAPA2, MGC27382, TIGD2, RPL11, ZNF556, TIMM22, ZNF630, SETD1B, USP49, CDAN1, SEC22A, RIPPLY2, TMLHE, NUP153, HNRNPA3, TMCC1, RLF,
NUPR2, ASCC1, ZNF500, HEXD, WDR91, H2BC18, TBC1D22B, LRRC37A4P, ZNF490, PCDHA11, CCNJL, ASCC2, PELI2, DAND5, SRRM4, AURKC, CLIP1, RAE1, KDM6B, RPL3, POU5F2, GLCE, INTS11, ZNF90, RPS27A,
ANKLE1, KLHL20, TMEM145, MAGI1, CHSY1, EID2B, BICRAL, ZNF506, BTAF1, TEFM, ZNF844, CEP128, FAM106A, USP39, COQ6, ABHD16A, NISCH, ZNF343, GIGYF1, FAM180A, SCNN1G, TSPAN4, TOP1, KCNC1, KNSTRN,
DDX47, CCNL1, EIF3E, RFC3, ARMC8, TRAFD1, ERI1, OIP5-AS1, C9orf43, MYH3, C20orf204, NKIRAS2, ATXN2L, GDAP2, ZNF527, RECQL4, BCL7A, MTO1, CPVL, LOC199882, DGKE, ZNF563, ZDHHC2, LOC256374, GNRH1,
TRMT44, RAB26, LIN37, PPIP5K1, SULT1A3, JTB, DTX1, TRDMT1, CEP78, ZNF528, JARID2, MORC3, SLTM, NAT9, NHLH2, TMEM161B, ASXL2, NOXA1, BRIX1, MAPK9, VARS2, DEPDC1, RFLNB, DVL2, TNFSF12,
ZFYVE26, PRPF38B, RBAK, ILF3, STK31, CBFA2T3, CPSF4, USP48, ELL, ANKHD1, OR2T27, RPS6KB2, ELN, AMMECR1L, CASTOR3P, ARAF, UNC45A, TAB1, LOC642661, DGKG, NR2C2, WDR59, SLF1, MAK16, SLC38A9,
ITGA2B, KLHL3, ADAM11, LOC100132356, RRS1, CDK11A, MED13, CPN2, AFG3L1P, METTL22, HEXIM2, NR2E3, RPS16, SLC25A4, LSM7, BDKRB1, VPS29, FGF5, RPL13AP5, ENTR1, TSTD2, PCBP4, H2BW2, PCIF1, MATN1,
EPC2, CPLX4, NT5C3A, CCHCR1, LINC00029, TUBE1, RPL5, CASP12, PRAG1, NSUN2, LOC441722, NXT1, ZNF540, PLXNA2, LINC01114, CNOT6L, KLHL9, JMJD7, SLC71A2, MIDEAS, IFFO1, DNAJC3-DT, AKAP1, MAGOH, TBC1D16,
KAT7, TCAM1P, IRF6, CCDC18, SHOC2, METTL14, CRTC1, RPL27A, DENND4C, GABPB1-IT1, MIX23, EYA3, ZSCAN9, ING2, SRPK3, ZMYM5, BRCC3, TOPORS, PDE3B, NR2C2AP, PAFAH1B3, SMARCD2, CDON, NFKBID, SEC22B,
SLC37A3, ACSBG2, GBGT1, AAAS, ZNF14, JRK, LMNB1, EEF2K, CIRBP, ZNF232, PLA2R1, TMEM102, SPRYD4, MTMR14, FRS3, H1-10, PANX2, KRT8P45, CHKB, SSR2, TXNDC11, NARS2, SARM1, TAF1C, KIAA1614,
PHC2, BMP1, SNRPGP15, SLC16A13, CCDC154, NDUFA10, KHNYN, COL11A2, ZNF611, XRRA1, RNF152, PTBP2, CNPY1, DBIL5P, COL8A2, PSMA1, COLGALT1, LIN9, LAMTOR5, SYCE2, VPS53, UBA2, BTN2A2, ZNF28, NDP,
LNPEP, CNKSR1, EP300, PABIR1, POU2F2, SVBP, SYNGR1, GRAMD1A, IFT46, KRT13, ZNF222, SRFBP1, L2HGDH, ZNF699, FAM131C, SOCS7, CNPPD1, PDLIM2, CHRNE, KRABD2, H1-3, BPTF, STK38, DND1P1, UBA6,
PSIP1, RCOR3, CFAP299, KCNJ12, RPP38, IGBP1, ZNF786, POLG, YAE1, ADAMTS5, MACROH2A1, BAK1, EIF2B3, GGA1, NPM1, INO80C, SEL1L3, ZNF410, LOC284837, ALKBH4, ZNF280D, RPL8, RRN3P3, C18orf15, ETAA1,
EIF2B1, PILRA, ZRANB1, DXO, LYSET, LOC283683, NSUN5P2, ZNF772, RACK1, PHRF1, GFOD1, PIP4P2, LOC202181, KHK, RBM38, ZDHHC13, REL, LOC645937, JADE1, PCDHB18P, ZSWIM3, ANKFY1, AFTPH, PAN3, SDR39U1,
RNU12-2P, PIP5K1B, REV1, MRPS34, PHC1, FBXO31, NCAPH2, SSH3, KNTC1, PRSS3, OGFOD2, SS18L1, MSANTD2, NPFF, LOC644083, PRSS27, RSAD1, UCK1, KCTD11, POLR3C, JMJD6, NFKB1, RNF146, ZBED8, CLOCK,
ZNF782, LSM1, ZDHHC5, TDRD6, PCID2, ARL17A, TUT4, WIPI1, MEX3C, PLK5, FUS, CTDSPL2, C9orf72, DCLRE1B, PPFIA4, MIA, TOP6BL, SPECC1L, PILRB, KRT10, MRS2, BRD10, GEMIN2, RPS19, MIGA2,
WWOX, DNAJC12, SLC22A5, FLT3, NYAP1, MCTP1, PCCA, C14orf132, TMEM178A, EPC1, NUAK2, POLE3, TRNAU1AP, GRIN2C, GUCA2B, TMEM237, CSAD, CFAP53, APOO, TRIM32, IRF1, TAF1B, DCAF15, H2BC15, DNMBP,
PTPN18, TTC7B, DNMT1, VHLL, SYNE2, VWC2, HMGN3, STH, ALG2, UMPS, RBM15, C8orf58, SPACA6, RINL, CWF19L2, H2BC5, MC1R, KRT8, SLC15A4, DIS3, CEP85L, COX10, ABCA7, GNPAT, S100PBP,
IDUA, SETD1A, NGLY1, TIMM13, NMUR1, DNAAF2, TEX38, RUNX1T1, NUP54, PRRC1, BLMH, TDRKH, PRDM10, H2BW4P, ST7-AS1, CRYZL1, PIN4, FARP2, POU5F1, CTBS, NEMP1, GPRC5C, ZNF567, ANKRD39, FNBP4,
LOC100132240, DHPS, KASH5, NUDT6, LURAP1L, POFUT3, NELFA, HNRNPA1, SLC66A1, RASSF1, RFT1, PALB2, LSM6, HSF4, CCDC62, FSAF1, TBC1D2B, OSGEP, HACL1, CDC7, CCT2, MARCKS, CASP8AP2, IQSEC3P3, GID8,
ANKRD13B, HSD11B2, APPL1, ZNF74, CSNK1E, EWSR1, UNC50, TENM1, MRM3, MIOS, MYO5C, EEF1G, SEC14L1, ANKMY1, FLYWCH1, WRAP73, SMAD4, ITPRIPL1, PPRC1, CIAO2B, CEP57, PKD1, ZNF445, SNRNP35, C2orf15,
LRWD1, CMTM6, NAIP, C1orf56, SLC26A2, C8orf76, RIC3, ZNF45, GPSM1, FASTK, UBXN7, DCAF1, TRIM74, MBTD1, SCNM1, DPH6, PURG, ASPHD2, SPOCD1, NCK2, JMJD7-PLA2G4B, CREBZF, CFLAR, RESF1, GPR173,
MORN1, FOXJ2, MYT1, FANCC, AP1G2, CUL7, NR2C1, POLR1D, NFYC-AS1, ZNF618, DISP2, SNHG15, TNPO3, CGRRF1, SLC25A34, KANSL1L, CCNA2, GPN3, TBC1D31, GYS1, HNRNPAB, FLJ42627, PLCH2, ZNF785, GKAP1,
AIP, SMPDL3A, CHD9, ALS2, ZNF653, LCN8, ZNF212, RAB12, CC2D1A, SPMIP4, CHIC2, CLK2, COL13A1, ZNF581, ZFP82, MED18, LAMA5, LOC100128361, ATAD2B, PRIMPOL, ZNF300P1, NOVA1, LAMC2, VTN, INTS6,
CBLN1, POLD1, LINC00473, SULT1A4, LSM2, SUV39H2, SLC26A10P, MARCHF8, MDC1, ACSF2, KCTD5, IRGC, ACSS2, LOC100130357, LRTM3, ANP32AP1, CCNF, SLC75A1, ZNF862, GLIDR, TLCD3A, GALNT4, PVR, HINFP, AKAP9,
BEGAIN, RBBP6, TIMM9, PPWD1, FAM50B, IGHMBP2, XRN1, ARHGAP29, YJU2, UXT, TRMT9B, LOC100131943, DESI2, RNF170, CALML6, PLCG1, FTSJ1, ASH1L, LAMB2P1, CELF1, HSPA14, XRCC1, LDLRAP1, KRI1, KAT8,
DCLRE1C, TMEM62, TSKS, FUT1, NKTR, IFNE, ZNF256, ZNF439, CACNB4, MST1P2, ARG2, CGN, ADAM22, FASN, PPIEL, MAPK14, CXXC5, HNRNPM, MAMDC4, DPF3, PIDD1, H3-3B, TRMU, NKAPD1, CLK2P1,
ZNF784, HNRNPL, CDIPT, BTD, CLASRP, COQ3, SNRPA1, LINC00623, RBM7, PARP16, ACSF3, RPL10P1, ZNF433, MTCL2, EEF1AKMT2, TNFRSF6B, XIST, SRGAP3, MAP3K12, ABCA5, BAHCC1, LOC100287525, SCN2A, MAP3K3, ZNF292,
TEPSIN, IKBKB, ATP5MG, IDI2, AMY2A, FAM151A, NUDT16L1, H3C15, LOC100131510, POU2F1, ZNF76, CBLB, CEP131, SIRT7, RALGDS, VDAC3, VASH1, BCL9, CGGBP1, CARD19, MATCAP1, IER3IP1, USP15, ZNF281, TAS2R10,
POLA2, LOC81691, PINX1, CEP170, IFRD2, CHRNA6, DDHD1, THOC3, IGSF9B, STK11IP, IMMP1L, SHMT2, SETBP1, RALGAPA1, RPL27, RPIA, SLC41A3, NUP188, VHRT, GUSB, CA1, CHRNB3, NEIL1, WTIP, FUT2,
FRMD6, FANCM, URB2, MKRN2, TMEM240, RBM39, HIKESHI, ZNF180, FKBP7, PCGF1, YTHDC1, PEX1, SPATA20, RPS24, AFAP1L2, ACD, CLEC11A, DEDD2, AKR7A2P1, SPEN-AS1, ZNF587, NR2F2-AS1, TMEM229B, LOC100287430, SNORA70,
CLDN9, CD40, BCL10, NMRK1, RCOR1, OSGEPL1, KLRA1P, CTDSP2, CCDC144A, ERP44, SOCS5, IL11RA, ARL16, TDP2, CBR3, RETREG3, NCOA6, RFWD3, SEC31B, DHX15, LINS1, ZNF721, TVP23C, TRIM26, LAGE3P1,
CCNL2, LOC441728, COQ8A, CNPY2, NGDN, NFIA, PREB, TOMM7, RPS13, PVRIG, FAM153A, NBEAL1, PM20D2, ATAD3B, RPL13P5, RAB24, SAFB, IPO9, PPT2, MRPL58, LOC100133091, HIPK1, GABPB1-AS1, UNCX, CSPP1,
PHAF1, SEMA3G, NPIPB5, EDEM2, ANKZF1, CDC25B, GNRHR2, SCAF8, LOC100129917, SLC35B3, ATP11B, TATDN1, SNAPC4, AKAP12, CABLES2, SNHG11, GPR27, ZNF662, FAAP100, ZNF598, FGF20, CXXC1, MAPKBP1, BTF3P11, TMEM218,
SCLT1, DOT1L, ZFP14, AASDH, SLC2A11, CAMK2N2, VLDLR-AS1, ANKRD13D, TRIM50, PHOSPHO2, PLEKHG5, H3C13, LOC730183, ERAL1, C2CD3, SURF6, POGZ, ZNF502, ADARB1, KATNBL1, LOC440180, SLC35A1, NRIP2, CUZD1, USP47,
PDE7A, MRFAP1L1, TENT4B, CENPT, MED13L, AQP7, ZNF525, CLVS2, VSIG8, JPX, ZC3H4, MED22, CA4, AMER3, ZNF23, PDCD11, LRCH3, CCDC73, CUL3, ENTR1P2, CCDC82, ZNF252P-AS1, NREP, MGRN1, COLQ
